Transcription factor: PRDM14 (PR/SET domain 14)
Species: Homo sapiens
Database: ChEA3 tissue library, liver
Content: genes co-expressed with the factor in samples of this tissue

Co-expressed genes (300):
ZPBP2 SUCLG2P4 CCDC169 AC008280.1 RGR NOS1 MGAT4EP CST9L OR2G2 VN1R70P IQCF3 KLF18 LAPTM4BP2 SCN10A ZIK1P1 RP11-815I22.1 RP11-749H20.3 ECT2L RP11-178C3.6 RP11-3K24.2 RP1-274L7.3 VN1R7P RP11-235D19.4 MRPS15P1 CTC-459F4.8
ST8SIA5 PRDM7 EFCAB5 RP11-359P18.1 RGMA RP3-416J7.1 CDC27P3 TEX35 AC105443.2 KCNA7 PPP5D1P OR5AS1 HPRT1P2 SERBP1P4 SLC14A2 HTR3D EPPIN RP11-45J1.1 RP11-101E5.2 VN2R1P NMS RP11-360K13.2 RP11-967K21.2 OR6V1 AC007568.1
CCNB2P1 AP002962.1 CTC-429C10.7 ATP5MGP5 RP11-266I3.9 OR1X1P RP11-169L17.3 KCNV1 OR4A44P AC007204.3 RP5-837O21.2 AC109815.2 RP11-232D9.2 RP1-134O19.3 AC073310.4 NF1P3 RP11-486M3.2 POM121L3P ADAM3B RP4-809F4.1 RPL35AP12 RP11-554D14.1 OR52B1P PRPF38AP2 RP11-1217F2.1
C8orf34 OR4X2 TLK2P1 MTND2P33 C1GALT1P3 DUX4L46 RP11-638L3.2 PRR30 RP11-349A22.3 MTND1P30 MED15P1 AC016772.4 TMC2 HMGB1P42 XRCC6P4 RP11-252O18.2 OR6C65 OR2U1P RP11-203I2.2 RP11-101E19.7 AC092570.4 CTD-2128F4.1 OR52A1 OR6C1 OR4A16
BTBD7P2 RPS3AP2 RP11-748H22.2 CTB-23I7.2 OR5F2P CNOT4P1 TAAR6 ACTR3BP6 ZNF859P GABRA6 RP11-561O4.1 OR4K16P OR4A18P ZFP64P1 MTND4P31 RP3-428A13.1 IGHVIII-11-1 HNF4GP1 AC009965.1 OR8K2P RP11-666A1.7 RP11-790J24.2 KYNUP3 RP11-467I20.5 IZUMO3
TRIM64C DPPA2P2 FBXO40 MTND1P26 MRPS17P3 OR13I1P HMGN2P26 YPEL5P3 SDCBP2P1 DUTP3 RP11-226P1.1 MTCO2P7 ZDHHC20P2 CTC-369M3.1 BTF3L4P4 RP11-159H20.3 RP4-630C24.1 MTND5P22 RP11-552J9.14 RP11-386B13.1 RAET1M HAUS8P1 ATP5F1AP10 AC008072.1 RBM22P6
MTATP6P7 NEK2P2 RP11-20D14.4 TTC34 RPS3AP42 AC114755.3 OR10H2 RP11-104D21.2 RP11-536C10.2 AHCYP7 RP11-322A17.1 ACTR3BP2 CYP2C44 HMGB1P25 RP11-291C6.1 WNT8A RPL7P53 RP11-528A10.2 AC007679.4 DEFB113 HMGN1P32 CTD-2613O8.1 VTA1P1 CTD-2314B22.2 NIPA2P4
RP11-488I4.2 XTBD1P2 OR10A4 OR6C71P RP11-760D2.4 RP5-984P4.1 ART2BP SMCO4P1 DEFB105A LCE3C PRMT5P1 AC151960.1 RP1-172N19.3 FKBP1AP3 GLB1L3 CTCFL FRG2IP LA16C-2F2.5 AC004076.7 FARSBP1 ELOCP24 RP11-567B20.2 RP11-320N7.1 SERPINE4P RP11-506K19.2
PPIAP17 RP11-484L7.2 RPL27AP8 RP11-1217F2.17 RP11-748L13.2 CH17-53B9.4 RP11-293F5.8 OR2AK2 OR51A3P RP1-127L4.10 RP11-397P13.7 SIRPB3P ARL2BPP4 RP11-365H23.1 LHFPL5 OR11H1 AC068538.2 ZNF285BP RP11-552E4.2 LINC02898 RP11-457M11.6 NIPA2P2 CHCHD4P2 NUTF2P4 MRE11P1
RGS13 RP6-166C19.22 RP11-537H15.4 RP11-275O18.1 RP11-79C23.1 AC009518.2 CTD-2345H1.1 AC079809.2 HSPE1P20 OLA1P3 CTD-2132H18.5 CTD-2206N4.4 HNRNPKP3 RP11-77G22.2 RP11-15D14.2 DEFB135 RP11-5O23.1 AKR1B1P1 CTD-3020H12.3 IGHVIII-20-2 RP11-1072N2.2 CTD-2312P21.1 RP1-217P22.2 RP11-123M21.2 BNIP3P35
CHRM5 RP11-325M4.2 GADL1 TRIM64DP ARL5AP1 RPS4XP4 RP11-460G11.2 PRR21 RFPL4AP7 BRD7P1 RPS7P2 MTND6P13 HMGB3P3 RP11-500M8.6 DYNAP RPS23P2 NRBF2P1 EEF1A1P21 RP11-74M13.4 DPH3P2 MEIOC RP11-386I23.1 CAPS2 BORCS8P1 RP11-511B7.1
CH17-118O6.4 OPRM1 RP11-368M16.3 ZNF101P1 RP11-332G1.1 CYP46A1 RP11-93H10.1 LDHAL6CP SNRPBP1 AC010240.3 RP11-19P22.6 RP11-366M4.6 RPL17P3 RP3-347M6.3 RP11-637O19.3 RP11-178A10.3 ABITRAMP1 LA16C-60G3.7 RP13-395E19.4 RP1-290I10.2 KIR3DL3 PHACTR2P1 RP11-3D23.1 IFIT1P1 HIGD1AP12
